Organism: Drosophila melanogaster
Source: FlyBase gene groups

Members (3):
- dnt (doughnut on 2)
- Drl-2 (Derailed 2)
- drl (derailed)

Gene group: Receptor related to tyrosine kinase (RYK)
Identifier: FBgg0001807
Parent terms: subgroup of Transmembrane receptors (TM-R); subgroup of Pseudokinases (PSEUK)
